Disease: chromophobe renal cell carcinoma
Species: Rattus norvegicus
Database: Rat Genome Database disease ontology annotations
Description: A renal cell carcinoma that has material basis in chromophobe cell that appear pale when viewed under microscope, but that are larger and display different features than clear cells.
Identifier: DOID:4471
Synonyms: chromophobe adenocarcinoma; chromophobe carcinoma of kidney; kidney chromophobe; renal cell carcinoma, chromophobe cell
Parent terms: is a renal cell carcinoma
Evidence codes: ISO sequence orthology

Genes annotated directly (2):
- Birc5 (baculoviral IAP repeat-containing 5): exacerbates, ISO PMID:31964418
- Hnf1a (HNF1 homeobox A): ISO PMID:15649945
